Metabolism of vitamins and cofactors
Homo sapiens, Harmonizome dataset Reactome Pathways 2024

Link: https://reactome.org/PathwayBrowser/#/R-HSA-196854
Set type: pathway
Association: protein-pathway associations from curated pathways
Measurement: association by literature curation

Genes (198):
AASDHPPT, ABCC1, ABCD4, ACACA, ACACB, ACO1, ACP5, AGRN, AKR1B10, AKR1C1, AKR1C3, AKR1C4, AKT1, ALDH1L1, ALDH1L2, AMN, AOX1, APOA1, APOA2, APOA4, APOB, APOC2, APOC3, APOE, APOM,
BCO1, BCO2, BST1, BTD, CALM1, CBLIF, CD320, CD38, CLPS, COASY, COQ2, COQ3, COQ4, COQ5, COQ6, COQ7, COQ8A, COQ8B, COQ9, CTRB1, CTRB2, CUBN, CYB5A, CYB5R3, CYP8B1,
DCAKD, DHFR, DHFR2, ENPP1, ENPP2, ENPP3, FASN, FLAD1, FOLR2, FPGS, GCH1, GCHFR, GPC1, GPC2, GPC3, GPC4, GPC5, GPC6, GPHN, GPIHBP1, GSTO1, GSTO2, HLCS, HPDL, HSP90AA1,
HSPG2, IDH1, LDLR, LDLRAP1, LMBRD1, LPL, LRAT, LRP1, LRP10, LRP12, LRP2, LRP8, MCCC1, MCCC2, MMAA, MMAB, MMACHC, MMADHC, MMUT, MOCOS, MOCS1, MOCS2, MOCS3, MTHFD1, MTHFD1L,
MTHFD2, MTHFD2L, MTHFR, MTHFS, MTR, MTRR, NADK, NADK2, NADSYN1, NAMPT, NAPRT, NAXD, NAXE, NFS1, NMNAT1, NMNAT2, NMNAT3, NMRK1, NMRK2, NNMT, NOS3, NT5E, NUDT12, NUDT8, PANK1,
PANK2, PANK3, PANK4, PARP10, PARP14, PARP16, PARP4, PARP6, PARP8, PARP9, PC, PCCA, PCCB, PDSS1, PDSS2, PDXK, PDZD11, PLB1, PNLIP, PNPO, PPCDC, PPCS, PRKG2, PRSS1, PRSS3,
PTGIS, PTGS2, PTS, QPRT, RBP1, RBP2, RBP4, RDH11, RETSAT, RFK, RNLS, SDC1, SDC2, SDC3, SDC4, SHMT1, SHMT2, SLC19A1, SLC19A2, SLC19A3, SLC22A13, SLC23A1, SLC23A2, SLC25A16, SLC25A19,
SLC25A32, SLC25A42, SLC2A1, SLC2A3, SLC46A1, SLC52A1, SLC52A2, SLC52A3, SLC5A6, SLC5A8, SPR, STARD7, TCN1, TCN2, THTPA, TPK1, TTPA, TTR, UBIAD1, VKORC1, VKORC1L1, VNN1, VNN2
